mild cognitive impairment
Xenopus laevis, Alliance of Genome Resources disease annotations

A cognitive disorder that is characterized by objective impairment in cognition with minimal impairment of their capacity to undertake the instrumental activities of daily living.

Identifier: DOID:0080832
Synonyms: mild cognitive impairments; mild neurocognitive disorder; mild neurocognitive disorders
Parent terms: is a Cognitive Dysfunction
Evidence codes: IEA electronic annotation

Associated genes (6):
- nefl.L (neurofilament light chain L homeolog): marker via orthology, IEA based on NEFL (Hsa)
- agxt2.L (alanine--glyoxylate aminotransferase 2 L homeolog): implicated via orthology, IEA based on AGXT2 (Hsa)
- nefl.S (neurofilament light chain S homeolog): marker via orthology, IEA based on NEFL (Hsa)
- agxt2.S (alanine--glyoxylate aminotransferase 2 S homeolog): implicated via orthology, IEA based on AGXT2 (Hsa)
- ankk1.L (ankyrin repeat and kinase domain containing 1 L homeolog): implicated via orthology, IEA based on ANKK1 (Hsa)
- slc6a3.S (solute carrier family 6 (neurotransmitter transporter), member 3 S homeolog): implicated via orthology, IEA based on SLC6A3 (Hsa)
